Organism: Mus musculus
Source: Enrichr library MGI Mammalian Phenotype 2017
Set type: genes associated with a phenotype

Genes (22):
Aebp1 Afap1 Apc Apoe Cacna1a Ccnd1 Fmn2 Fosb Foxb1 Hr Lrp4 Mitf Mybl1 Neurl1a Nr2e1 Ocln Oxt Sirt1 Sirt6 Tbx15 Ube2q1 Xrcc6

Set: MP:0001382 abnormal nursing
